# epithelial cell development

Organism: Drosophila melanogaster
Source: Gene Ontology annotations
Aspect: biological process
Evidence codes: IDA direct assay; IEA electronic annotation

The process whose specific outcome is the progression of an epithelial cell over time, from its formation to the mature structure. An epithelial cell is a cell usually found in a two-dimensional sheet with a free surface.

Genes annotated directly (2):
- crb (crumbs): involved in, IEA
- garz (gartenzwerg): involved in, IDA PMID:21686256

Further genes annotated to more specific terms (272):
wts, cher, Rho1, phtm, CG13998, Tao, Apc, Cbl, cyr, Vang, grk, cindr, Muc12Ea, Shrm, nudE, eIF3b, Vm26Aa, kug, Not1, Rab7, drk, twf, fs(1)M3, Taf9, hep,
capu, Cp16, btl, Cortactin, sktl, chif, smog, aPKC, CG32642, hpo, Egfr, tsr, sax, da, Dhc64C, cpb, Nost, Spt6, ph-p, Cp7Fb, BicC, Raf, spir, Cyfip, fs(2)ltoPP43,
fs(1)N, dup, pigs, Rab4, Mhc, sosie, rin, CG13299, Mrtf, CG15721, dor, Cp38, Vav, Septin2, Pten, zip, Cp19, Pak3, mir-989, jing, Cad99C, ena, mop, sqh, psidin,
kuz, veli, Hsc70-4, RhoGAP71E, kel, CG4066, Ras85D, Cdc42, Shc, Lis-1, ab, Traf4, mys, shd, tai, baz, pnut, Lkb1, Parp1, Mur11Da, 18w, Hsp60C, SERCA, shg, Cp18,
tkv, nclb, M1BP, sty, Septin1, Abi, RanBPM, bsk, mam, WASp, Prosalpha7, CG12517, me31B, Diap1, tor, dsh, Sec15, flr, Med, AP-2alpha, nyo, aop, spi, Sec6, GMF,
grh, Pxt, Cdk1, Mad, Fs(2)Ket, Rpt4, Ilp8, kibra, eya, neo, dyl, rk, Cp7Fc, RhoL, mfr, Cyp18a1, Rop, Dlg5, dome, brn, rhea, if, slbo, sl, Scm,
zye, Burs, bbg, dop, upd1, Src64B, CG14187, cos, slmb, orb, jub, Vm26Ab, psd, emc, apt, CG1077, m, CG12716, cta, sgg, Mettl3, Pvr, wg, Vm32E, scrib,
fng, r2d2, EcR, Sec8, Cp15, Stat92E, mey, N, polybromo, jar, egh, Vml, spoon, Dp, nej, stai, Pvf1, dia, kra, cup, dec, lig, CASK, CG41099, ptc,
br, ttk, Ptpmeg2, usp, Apc2, smo, Dsor1, colt, MED15, par-6, mir-318, Lar, Gprk2, Rab5, fog, sqd, tj, Vm26Ac, fz, kay, Socs36E, par-1, csw, Abl, Uba1,
Ssrp, loco, Axn, Sce, Ced-12, neb, mbc, RhoGEF2, Rab11, CCT1, ex, gbb, Rac1, dpp, tyn, bun, dlg1, mid, Delta, Rala, Cp36, puc, Crk, Sec5, Smr,
alpha-Cat, fs(1)K10, yki, mats, shi, mim, InR, rols, Pi3K92E, rhi, LanB1, clos, lncRNA:flam, Cip4, Rok, Tsp2A, CalpB, H15, stl, Cp7Fa, hop, Rap1

Identifier: GO:0002064
Parent terms: is a cell development; part of epithelial cell differentiation
Child terms with annotated genes: endothelial cell development (1); epithelial cell morphogenesis (32); follicle cell of egg chamber development (246)
